# Assembly Of The HIV Virion

Organism: Homo sapiens
Source: Harmonizome dataset Reactome Pathways 2024
Set type: pathway
Association: protein-pathway associations from curated pathways
Measurement: association by literature curation

Genes (17):
UBB, UBA52, VPS37B, TSG101, VPS37A, LOC124904439, VPS37D, RPS27A, FURIN, UBAP1, MVB12B, UBC, VPS37C, NMT2, PPIA, VPS28, MVB12A

Link: https://reactome.org/PathwayBrowser/#/R-HSA-175474
